Organism: Dictyostelium discoideum
Source: Gene Ontology annotations
Aspect: biological process
Evidence codes: IMP mutant phenotype

Genes annotated directly (1):
- mhcA (myosin II heavy chain): involved in, IMP PMID:18388319

GO term: cytoplasmic actin-based contraction involved in forward cell motility
The actin filament-based movement by which cytoplasmic actin filaments slide past one another resulting in a contraction that propels the cell in the direction that has been defined as the front of the cell.
Identifier: GO:0060328
Parent terms: is a cytoplasmic actin-based contraction involved in cell motility
